Organism: Staphylococcus aureus USA300
Source: iModulonDB, dataset staph_precise165
Method: independent component analysis of an RNA expression compendium
Expression variance explained: 0.31%

Member genes:
- fruR (USA300HOU_RS03770): DeoR family transcriptional regulator [Transcription]
- pfkB (USA300HOU_RS03775): 1-phosphofructokinase [Carbohydrate transport and metabolism]
- fruA (USA300HOU_RS03780): PTS fructose transporter subunit IIC [Carbohydrate transport and metabolism]

iModulon: FruR iModulon
Regulator: FruR
Function: Carbon Metabolism
Category: regulatory
Overlap with the known regulon: precision 100%, recall 100%
